# increased urine gamma-aminobutyric acid level

Organism: Mus musculus
Source: Mouse Genome Informatics, Mammalian Phenotype annotations of single-gene genotypes

excretion of excessive amounts of gamma-aminobutyric in the urine

Genes whose perturbation gives this phenotype (1):
- Aldh5a1 (aldhehyde dehydrogenase family 5, subfamily A1): Aldh5a1<tm1Kmg>/Aldh5a1<tm1Kmg> PMID:11544478

Identifier: MP:0030734
Synonyms: GABAuria; gamma-aminobutyric aciduria; increased urine 4-aminobutanoic acid level; increased urine 4-aminobutyric acid level
Parent terms: is a aminoaciduria; is a increased gamma-aminobutyric acid level
